# cutaneous porphyria

Organism: Homo sapiens
Source: Harmonizome dataset DISEASES Text-mining Gene-Disease Association Evidence Scores
Set type: disease
Association: gene-disease associations from automated text-mining of biomedical literature
Measurement: association by text-mining

OMIM mapping confirmed by DO. [SN]. (Human Disease Ontology, DOID_13271)

Genes (21):
- UROD (uroporphyrinogen decarboxylase)
- UROS (uroporphyrinogen III synthase)
- FECH (ferrochelatase)
- PROC (protein C, inactivator of coagulation factors Va and VIIIa)
- ALAS2 (5'-aminolevulinate synthase 2)
- SLC40A1 (solute carrier family 40 member 1)
- HJV (hemojuvelin BMP co-receptor)
- TFR2 (transferrin receptor 2)
- HFE (homeostatic iron regulator)
- CYP1A2 (cytochrome P450 family 1 subfamily A member 2)
- CYP2E1 (cytochrome P450 family 2 subfamily E member 1)
- HAMP (hepcidin antimicrobial peptide)
- GSTT4 (glutathione S-transferase theta 4)
- GSTT1 (glutathione S-transferase theta 1)
- PPIG (peptidylprolyl isomerase G)
- CYP1A1 (cytochrome P450 family 1 subfamily A member 1)
- GSTM1 (glutathione S-transferase mu 1)
- GSTA3 (glutathione S-transferase alpha 3)
- GSTA2 (glutathione S-transferase alpha 2)
- GSTA4 (glutathione S-transferase alpha 4)
- GSTA1 (glutathione S-transferase alpha 1)
